microRNA set: histone H3K9 trimethyltransferase activity (GO:0140949)
Species: Mus musculus
Database: miEAA, GO Annotations indirect mature

microRNAs (1):
- mmu-miR-7b-5p
